Structure: vagal placode 2
Species: Danio rerio
Database: Alliance of Genome Resources curated wild-type expression
Description: Epibranchial placode that gives rise to vagal ganglion 2.
Identifier: ZFA:0001298
Parent terms: is a epibranchial placode
Aspect: zebrafish anatomy

Genes expressed here (4):
- pax2a (paired box 2a): (Pharyngula:Prim-5, immunohistochemistry) PMID:24358375; (Pharyngula:Prim-5, RNA in situ) PMID:17215310
- neurog1 (neurogenin 1): (Pharyngula:Prim-5, RNA in situ) PMID:16077091
- cdh6 (cadherin 6): (Pharyngula:Prim-15, RNA in situ) PMID:16488669
- cdh10a (cadherin 10, type 2a (T2-cadherin)): (Pharyngula:Prim-15, RNA in situ) PMID:16488669
